SAM domain binding
Homo sapiens, Gene Ontology annotations

Binding to a SAM (Sterile Alpha Motif) domain, which is a 70-amino acid protein sequence that participates in protein-protein, protein-lipid, and protein-RNA interactions and is conserved from lower to higher eukaryotes.

Identifier: GO:0032093
Synonyms: Sterile Alpha Motif domain binding
Parent terms: is a protein domain specific binding
Aspect: molecular function
Evidence codes: IDA direct assay; IPI physical interaction

Genes annotated directly (2):
- DGKH (diacylglycerol kinase eta): enables, IDA (has input DGKH) PMID:12810723
- L3MBTL1 (L3MBTL histone methyl-lysine binding protein 1): enables, IPI with ETV6 PMID:12588862
